Organism: Homo sapiens
Source: Probes & Drugs

Targets (12):
- ALOX5 (arachidonate 5-lipoxygenase): cellular pActivity 5.73
- CYP1A2 (cytochrome P450 family 1 subfamily A member 2): biochemical pActivity 5.8
- CYP2D6 (cytochrome P450 family 2 subfamily D member 6 (gene/pseudogene)): biochemical pActivity 5.0
- FTL (ferritin light chain): biochemical pActivity 4.95
- HDAC10 (histone deacetylase 10): inhibitor; biochemical pActivity 4.91
- HDAC6 (histone deacetylase 6): inhibitor; biochemical pActivity 4.97
- HIF1A (hypoxia inducible factor 1 subunit alpha): biochemical pActivity 5.0
- KDM4E (lysine demethylase 4E): biochemical pActivity 4.4
- M1AAP: biochemical pActivity 4.09
- PDE4A (phosphodiesterase 4A): biochemical pActivity 6.28
- PTGS1 (prostaglandin-endoperoxide synthase 1): inhibitor
- PTGS2 (prostaglandin-endoperoxide synthase 2): inhibitor

Compound: BUFEXAMAC
